Disease: histiocytoma
Species: Homo sapiens
Database: Rat Genome Database disease ontology annotations
Description: A neoplasm containing HISTIOCYTES. Important forms include BENIGN FIBROUS HISTIOCYTOMA; and MALIGNANT FIBROUS HISTIOCYTOMA.
Identifier: DOID:4231
Synonyms: histiocytomas
Parent terms: is a connective tissue benign neoplasm; is a Fibrous Tissue Neoplasms
Child terms with annotated genes: malignant fibrous histiocytoma (4); fibrous histiocytoma (3)
Evidence codes: ISO sequence orthology

Genes annotated directly (1):
- KLRK1 (killer cell lectin like receptor K1): treatment, ISO PMID:15048723

Further genes annotated to more specific terms (6):
CREB1, MTAP, PPARGC1A, MMP21, RECQL4, MFHAS1
